OTP (orthopedia homeobox)
Homo sapiens, ChEA3 tissue library, innate immunity

Content: genes co-expressed with the factor in samples of this tissue

Co-expressed genes (300):
RPS6P7, OR2AO1P, FAM90A18, FAM90A19, FAM90A9, FAM90A16, HMGB1P7, EEF1DP6, CCDC187, OR11H12, RP11-1060J15.3, RP11-142L1.3, CTD-2643K12.1, PCGF7P, HMGB1P16, SRMP2, SHLD2P2, CH17-60O17.7, RPS3AP41, RPL36AP13, RP11-236P24.1, RP11-1084A12.1, MROH2B, DAO, RP11-151H2.3,
XBP1P1, NMD3P1, RP11-677M14.6, RP11-480N24.4, RPL32P26, OR11H13P, ANKFN1, IGKV1-9, MBD3L3, TEX12, RNF43, RP11-73E6.2, RP11-383F6.1, UCP3, RPS6P16, FTLP15, RP11-432M8.18, RP11-50E11.2, DBIL5P2, RP11-834C11.7, OBSCN-AS1, AC003006.7, RP11-766H1.1, ZSCAN21, OR2A7,
DND1P1, RP11-175P19.2, RPS26P56, ST13P5, RP11-95J11.1, TRAV29DV5, AGAP10P, LYG2, MTND5P5, RP11-472B18.1, ANAPC4, RP5-1009N12.1, TULP1, KCNJ12, SOSTDC1, FAM50B, HERPUD2, DPPA3, MYO18B, PIGFP2, RP11-347J14.4, RP11-767N6.2, RP13-585F24.1, RPSAP18, XRCC6P2,
DPH7, ZNF460, RPS11P6, SYCE2, MATN1, NFX1, ZRSR2P1, PPP1R14D, ESAM, NME9, GFRAL, SLC23A3, SYPL2, H3C6, CFAP65, SPPL2B, STRIP1, TREML2, RP11-464D20.2, RP11-64D22.1, EIF3EP2, EMBP1, RPL17P33, CTD-2542C24.2, PRORSD1P,
CTRL, THAP12P9, IGHV3-30, ZNF559, MBLAC1, PABPC1P11, CEP164P1, WFDC3, SMIM22, UNC45B, FAM90A24, DRC5, ADPRH, RP11-209M4.1, FAM238B, AC007969.5, SLC35A4, IGSF1, BBS4, OR11A1, RPSAP49, TEX11, RP11-253E3.1, GDF5, PRR23C,
ART3, FBXL9P, ZNF780B, TOP3A, SACK1C, CKLF-CMTM1, PCDH9, NOXO1, USP29, ZNF263, EHMT1, SNTN, RP3-340H11.2, ALG12, BANK1, HMGB1P8, FFAR1, ATP6V1G1P7, POU6F2, OSBPL7, ZNF221, PYHIN1, TSACC, RPS12P20, RP11-29H23.5,
RP11-111H13.1, ZNF594, FAM74A4, GDPD4, DDX19B, ZNF587B, PROX2, TYW1, C8orf74, RP11-364B6.2, MOV10L1, TBX4, BMS1P17, VWC2, FAM9C, GLRXP3, ZNF776, TM4SF20, PDILT, CTD-2568A17.1, VN1R2, RAX2, ITPR3, RP11-69L16.5, KLF2P4,
SNX32, PRICKLE3, DIO2, PARN, IL20RB, DNAL4, COL20A1, HSD17B7P2, FBXW12, WFDC11, ZPBP2, TARM1, PCDHGA5, DFFB, SNX21, RGSL1, RP11-564A8.4, RP5-961K14.2, XX-CR54.1, FUT2BP, RP11-694O4.1, LGSN, RGR, DNAAF10, RP11-346I3.2,
ANKAR, CABP1, EPS15P1, GPR63, DMBX1, GPX2, PANO1, CTD-2179L22.1, MTRNR2L2, SPIDR, CARM1LP, MTRNR2L5, STK3, RP11-333E13.4, TCAM1P, ARHGAP42P4, NPAP1P2, RP11-1016B18.1, SLC6A14, UFL1, AGK, WDR72, CDH15, NOS2P3, ESS2,
BUB3, ANXA13, PKD2L2, THAP11, UGT2A1, NEXMIF, SLC52A3, MTHFSD, TEKT2, RP11-10L12.2, CALHM5, C1orf167, PRSS40A, DACH2, CH17-224D4.1, GRM3, ZNF592, DCDC2, RP11-308D16.2, BTN3A2, ART4, KCNH6, ZNF658, CLEC3A, CTD-3035D6.1,
SMIM31, GTPBP8, VRTN, LIN7B, CBR4, RPL13AP20, BSND, IGHV3-33, ZNF286B, CES3, UGT8, IL33R, RBM41, GVQW1, ITFG2, CD300LD, TPTE2P2, PDE7B, NUP58, CIAO3, CYP17A1, ALKBH4, ZNF101, AL049794.1, MINDY4,
LRRC8E, RHBDD1, CCS, SPMIP5, RP11-179A10.2, MTRNR2L7, CCNT2, FASTKD5, ADIPOQ, DPH2, LRRC77P, IARS2P1, NIPAL2, ACTG1P17, NKRF, APOBEC3F, RP11-77H9.1, NT5C3B, RP11-17M15.2, TADA2A, AF011889.5, ADSS1, TPRXL, SLC28A2, LRWD1
